Organism: Homo sapiens
Source: Alliance of Genome Resources disease annotations
Evidence codes: IAGP association of genotype and phenotype

Associated genes (1):
- CAPN3 (calpain 3): implicated, IAGP

Further genes annotated to more specific terms (17):
LMNB2 DNAJB6 LMNB1 MYOT TNPO3 CAV3 DNAJB2 DNAJB13 DNAJB7 HNRNPDL DNAJB4 DNAJB1 MSI2 MSI1 LMNA DNAJB5 DNAJB8

Disease: autosomal dominant limb-girdle muscular dystrophy
A limb-girdle muscular dystrophy that has material basis in autosomal dominant inheritance.
Identifier: DOID:0110273
Parent terms: is a autosomal dominant disease; is a limb-girdle muscular dystrophy
Child terms with annotated genes: rippling muscle disease 2 (1); autosomal dominant Emery-Dreifuss muscular dystrophy 2 (3); myofibrillar myopathy 3 (1); autosomal dominant limb-girdle muscular dystrophy type 2 (1); autosomal dominant limb-girdle muscular dystrophy type 1 (8); autosomal dominant limb-girdle muscular dystrophy type 3 (3)
